ZFX (zinc finger protein X-linked)
Homo sapiens, ChEA3 tissue library, brain

Content: genes co-expressed with the factor in samples of this tissue

Co-expressed genes (300):
SRSF6, ABCC9, CHD9, C6orf62, PPP1CB, CSNK1A1, EIF4E, SRGAP2C, BCLAF1, NHSL1, ANKRD10, AP002962.1, STRN3, SNRPGP10, TMEM33, FNIP1, NDFIP1P1, RP11-18O15.1, CCDC14, PPIP5K2, RO60, CALM2, ZNF451, PCMTD1, ZNF518B,
MORF4L1, TECRL, PTEN, PARP15, AKR1B15, LCLAT1, AASS, MARCKS, LDHAL6CP, ETNK1, CTB-88F18.2, HTN1, AEBP2, LPP, ZNF286A, CYSLTR1, HERC4, RP11-153M7.3, SKIL, MRPL42, TMEM182, THUMPD1, CTD-2554C21.2, RNF217, MCTP2,
ZNF292, ARID2, SRGAP2B, ARF6, HTRA4, IGDCC4, PPP6R3, TLK1, UBE2W, THOC2, KCNE4, TBL1XR1, SAR1A, NUP43, RANBP17, TASOR, GNAI3, TOR1AIP2, REV3L, ASB3, TSC22D2, RP11-113D6.10, SEPTIN11, UBR2, UBA6,
POTEC, IQCF3, CAPZA1, ITGB8, BAZ2B, TRPM7, GADL1, PHC3, SF3B1, SAR1B, AC008072.1, TMEM41B, ACSM2A, RDH16, DELEC1, FAM76A, CBX5, RAD54B, RP11-526A4.1, FAM171B, CFAP69, RP11-307A17.2, PUS7L, ZNF224, RND3,
ARHGAP15, EPPIN, CNOT9, EYS, ORC4, RP11-33B1.1, DPYSL2, C18orf54, MIER1, USP37, SOX6, TPH2, MMS22L, DDAH1, RP11-572P18.1, DUSP6, RP11-453N18.1, JMJD1C, HLTF, RP11-484L7.2, DCUN1D1, SSR1, NUSAP1, WNK3, DCLRE1C,
LINC02898, EYA3, SLC35F1, SEC22B, HTN3, RP11-831F12.4, SDCBP, TMTC3, TIGD1, MORC4, BAG4, MAPK1IP1L, RIF1, RP11-749H20.3, FRYL, PAFAH1B2, SOX4, CASP2, BROX, MTPAP, APOL4, REEP3, FMO5, PPP1R12A, PDS5B,
PAPOLA, ALG10B, ANP32E, POLR2B, ZNF641, OR4A14P, NBPF10, SLFN12L, FAM117B, ARID5B, BRWD1, DDX3X, ZC3H11D, POC1B, TCF12, NBPF14, SRSF3, ZNF518A, RP11-460G11.2, ALPK1, PON2, TOB1, CEP162, AL023806.1, ATRX,
MAP3K1, CLEC4E, CDK6, FGD4, VNN3P, INO80D, ZNF638, PHIP, OPHN1, MCOLN3, NUP107, DDX5, MGA, SUB1, BMPR1A, CCL28, TCAF2, RP11-458D21.5, RBPJ, ATP10B, SYNE2, SET, EFCAB3, ARL6IP1, ERO1A,
NXNL2, ASB4, ING3, ACSM2B, SUCLG2P4, AMD1P3, CDK1, SLX4IP, SBNO1, CEP350, HBP1, TMEM209, SFTA3, DNAJC3, NUDT19, HAPSTR1, GPBP1, KANSL1L, PRKD3, EYA4, COPB1, ALG11, PGBD2, TTC17, KIF20B,
DCUN1D4, TEX35, GALR1, ZNF562, TBC1D32, SLC5A1, GLCCI1, CASP8AP2, PGGT1B, SEMA5A, ZNF480, KLF8, TRAPPC3L, RP4-635E18.9, ASTN2, ABCA1, POU5F2, RFTN2, AL365202.1, N4BP2L2, SLC14A2, RBM7, SALL3, AKAP13, KDM5A,
OLA1P3, ARID4B, HAT1, CLN5, WTAP, ZFYVE16, ATP6V1G1P7, PIAS1, RINT1, EFHC1, NDC80, PTPRZ1, ZNF780A, XRRA1, FAM241A, PTBP2, AGO3, CDH6, SHC4, SNTG1, ZNF644, C4orf36, PCMTD2, CHP1, UGGT2,
PTPN7, FAM111A, DMTF1, CAPZA2, SLC22A25, GCSAML, RP1-3E10.2, ORC3, HELZ, CYSLTR2, NFIA, PPWD1, ATOSA, KLHL28, CDC42BPA, RSPRY1, RFX3, PAN3, REXO1L1P, UEVLD, ZNF624, DYNC2H1, BNIP3L, SOX9, INTS6
